photosensitive trichothiodystrophy 2
Rattus norvegicus, Rat Genome Database disease ontology annotations

A photosensitive trichothiodystrophy that has material basis in homozygous or compound heterozygous mutation in the ERCC3 gene on chromosome 2q14.3.

Identifier: DOID:0111869
Synonyms: TTD2
Parent terms: is a autosomal recessive disease; is a photosensitive trichothiodystrophy
Evidence codes: ISO sequence orthology

Genes annotated directly (1):
- Ercc3 (ERCC excision repair 3, TFIIH core complex helicase subunit): ISO from OMIM; ISO from ClinVar PMID:16947863; ISO PMID:9012405
